Gene list: mutsalpha
Species: Homo sapiens
Database: Harmonizome dataset GeneRIF Biological Term Annotations
Set type: biological term
Association: gene-biological term associations from literature-supported statements describing functions of genes
Measurement: association by literature curation

Genes (7):
HMGB1, MLH1, MSH2, MSH6, PMS2, POLH, WRN
